ZNF383
Homo sapiens, miEAA, miRTarBase mature

microRNAs (68):
hsa-miR-106a-3p, hsa-miR-1229-3p, hsa-miR-1285-3p, hsa-miR-1827, hsa-miR-18a-3p, hsa-miR-1910-3p, hsa-miR-196a-3p, hsa-miR-203b-3p, hsa-miR-20b-3p, hsa-miR-2467-3p, hsa-miR-25-3p, hsa-miR-3137, hsa-miR-3163, hsa-miR-3187-5p, hsa-miR-32-5p, hsa-miR-3612, hsa-miR-3622b-5p, hsa-miR-363-3p, hsa-miR-367-3p, hsa-miR-3686, hsa-miR-369-3p, hsa-miR-374a-5p, hsa-miR-374b-5p, hsa-miR-377-5p, hsa-miR-4252,
hsa-miR-4257, hsa-miR-4290, hsa-miR-4537, hsa-miR-455-3p, hsa-miR-4652-3p, hsa-miR-4680-5p, hsa-miR-4732-5p, hsa-miR-4743-3p, hsa-miR-4775, hsa-miR-4793-3p, hsa-miR-4797-5p, hsa-miR-484, hsa-miR-500a-3p, hsa-miR-508-5p, hsa-miR-5186, hsa-miR-5189-5p, hsa-miR-5197-5p, hsa-miR-5586-3p, hsa-miR-5692b, hsa-miR-5692c, hsa-miR-590-3p, hsa-miR-6086, hsa-miR-612, hsa-miR-6499-3p, hsa-miR-650,
hsa-miR-6511a-5p, hsa-miR-6512-3p, hsa-miR-6516-5p, hsa-miR-661, hsa-miR-6720-5p, hsa-miR-6746-5p, hsa-miR-6771-5p, hsa-miR-6832-5p, hsa-miR-6849-3p, hsa-miR-6860, hsa-miR-6890-3p, hsa-miR-7158-3p, hsa-miR-759, hsa-miR-766-3p, hsa-miR-7703, hsa-miR-92a-3p, hsa-miR-92b-3p, hsa-miR-939-3p
